Organism: Homo sapiens
Source: Harmonizome dataset HPO Gene-Disease Associations
Set type: phenotype
Association: gene-phenotype associations by mapping disease genes to disease phenotypes
Measurement: association by data aggregation

Genes (19):
STUB1, GPC4, HDAC4, ZEB2, PNPLA6, ARHGAP31, GPC3, IKBKG, PORCN, DHODH, TFAP2B, TP63, TMCO1, RNF216, MEGF8, ASXL1, MASP1, PTEN, TFAP2A

Set: supernumerary nipple
Presence of more than two nipples. (Human Phenotype Ontology, HP_0002558)
Link: http://compbio.charite.de/hpoweb/showterm?id=HP:0002558
